# Activation of gene expression by SREBF (SREBP)

Organism: Homo sapiens
Source: Harmonizome dataset Reactome Pathways 2014
Set type: pathway

Genes (40):
- ACACA (acetyl-CoA carboxylase alpha)
- ACACB (acetyl-CoA carboxylase beta)
- CARM1 (coactivator associated arginine methyltransferase 1)
- CHD9 (chromodomain helicase DNA binding protein 9)
- CREBBP (CREB binding lysine acetyltransferase)
- CYP51A1 (cytochrome P450 family 51 subfamily A member 1)
- DHCR7 (7-dehydrocholesterol reductase)
- ELOVL6 (ELOVL fatty acid elongase 6)
- FASN (fatty acid synthase)
- FDFT1 (farnesyl-diphosphate farnesyltransferase 1)
- FDPS (farnesyl diphosphate synthase)
- GGPS1 (geranylgeranyl diphosphate synthase 1)
- GPAM (glycerol-3-phosphate acyltransferase, mitochondrial)
- HELZ2 (helicase with zinc finger 2)
- HMGCR (3-hydroxy-3-methylglutaryl-CoA reductase)
- HMGCS1 (3-hydroxy-3-methylglutaryl-CoA synthase 1)
- IDI1 (isopentenyl-diphosphate delta isomerase 1)
- LSS (lanosterol synthase)
- MED1 (mediator complex subunit 1)
- MVD (mevalonate diphosphate decarboxylase)
- MVK (mevalonate kinase)
- NCOA1 (nuclear receptor coactivator 1)
- NCOA2 (nuclear receptor coactivator 2)
- NCOA6 (nuclear receptor coactivator 6)
- NFYA (nuclear transcription factor Y subunit alpha)
- NFYB (nuclear transcription factor Y subunit beta)
- NFYC (nuclear transcription factor Y subunit gamma)
- PMVK (phosphomevalonate kinase)
- PPARA (peroxisome proliferator activated receptor alpha)
- RXRA (retinoid X receptor alpha)
- SC5D (sterol-C5-desaturase)
- SMARCD3 (SWI/SNF related BAF chromatin remodeling complex subunit D3)
- SP1 (Sp1 transcription factor)
- SQLE (squalene epoxidase)
- SREBF1 (sterol regulatory element binding transcription factor 1)
- SREBF2 (sterol regulatory element binding transcription factor 2)
- TBL1X (transducin beta like 1 X-linked)
- TBL1XR1 (TBL1X/Y related 1)
- TGS1 (trimethylguanosine synthase 1)
- TM7SF2 (transmembrane 7 superfamily member 2)

Link: http://www.reactome.org/PathwayBrowser/#/R-HSA-2426168
